# HCC2998

Organism: Homo sapiens
Source: Enrichr library DepMap WG CRISPR Screens Sanger CellLines 2019
Set type: genes whose CRISPR knockout reduces the fitness of a cancer cell line
Resource: https://depmap.org/

Genes (289):
TOMM20, NDUFB1, ADGRG4, CENATAC, H2AC18, TTC7A, TFB2M, SCG3, DEFB114, MIX23, CTPS1, SAP130, MRPL4, DIS3, NDUFA5, SPICE1, USP8, MDM2, KRTAP9-2, XRN1, MAPK1, TAX1BP1, DMXL1, FLVCR1, TCEAL7,
ZNF486, ADH5, SLC35A2, SYVN1, CYCS, C1D, SART1, GFM1, EFR3A, UQCRC1, TSC1, MCMDC2, NAT2, PSMC5, ZMAT5, UGT1A6, YAP1, JTB, CCNC, EEF1G, NDUFB4, NDUFA9, MRPL27, WDR83, PPP6R3,
ANGPTL3, COX6C, RBM10, ZNF730, DSTN, STXBP3, PLA2G10, FTSJ3, CHMP5, TAF13, TCERG1, MSH4, ZNF141, BMPR1A, PFAS, VTI1B, NT5C3A, ZNF763, NUP42, RUMY4, IMPDH2, RAB1A, SPMIP10, ATP5F1B, BRD2,
H2BC5, MRPL41, MKI67, TAS2R46, GTF3C4, HGS, VMA22, RIC1, SLC31A1, ATP5PB, MRPS2, TSC2, TRMT11, DNMT1, LIMS4, NDUFS1, ATG9A, MRPL50, TMEM167A, BTBD3, TYMS, NMT1, NDUFB8, ATP5PD, NDUFAB1,
ZNF705D, PYURF, GML, NDUFS5, MRPS18A, FAM204A, SLC25A38, OSBPL9, BDP1, UGT2A2, RGP1, CTNNB1, PPP1CA, DEFB129, RNF145, FOXA3, KRT8, ORC5, TMEM258, IMMT, VCX, NAMPT, CSNK2A3, RGPD2, MRPL28,
FAR2, MTA3, HUS1, CNOT1, ISCA1, SLC4A7, EXOC5, C4orf51, WDR7, ASH2L, WFDC9, HEPN1, GART, LENG1, PPP3R1, NXT1, TACC3, EDF1, SUPT4H1, PPP2R2A, AHCYL1, TWF1, MMS19, RB1CC1, SYT2,
LIMS1, ARPC3, SDHB, YIPF5, ZRSR2, RAB7A, DROSHA, MIS18BP1, NRBF2, PIGY, NDUFS8, TRPM7, GTF2IRD2B, MRPL47, CDX2, NDUFA6, CD46, MMAA, NDUFS2, GLUL, RAP1B, RAB28, NOP2, QRSL1, LRRC37A3,
RAB10, NDUFB7, LEO1, SLC20A1, ODF2L, MCL1, WDR46, ZMAT2, OLA1, TTC19, KEAP1, IFNA21, FAM25A, KAT5, ESCO2, UQCR10, EXOSC1, SLC25A5, WNK1, UMPS, CHKA, GCSH, MMGT1, AP4S1, TRAPPC4,
CCDC152, FURIN, RAB6A, MED19, CALM2, UTP23, AMD1, ZC3H18, ZNF519, SNX13, THOC6, PCDHA8, EXOC2, AK9, PTPN20, EIF4H, CTDSPL2, UQCRH, ERCC6-PGBD3, CD86, WAPL, CFL1, SUCNR1, PDSS1, RCN1,
TAF2, ISCA2, MRPS25, EXOC1, IQCB1, MT1H, H2BC21, ZNF98, NDUFA8, SDHD, PCBD1, GTF3C3, PRDX3, GYPE, SARNP, TOMM7, STX4, MRPS33, SCAP, PPIE, ETFRF1, KRAS, UBA3, MRPS22, VDAC2,
KANSL1, STAM, PIGC, YEATS4, RCHY1, HMHB1, TMEM242, E4F1, SNAP23, VPS37A, DEFB103B, CCDC172, ATP5MF, PFN1, CEP55, DDX3X, ZCRB1, TMTC3, TVP23C, RPN2, SLC7A1, MBTPS1, SERPINI2, MRGBP, NFU1,
DNAJC9, DDX42, IER3IP1, CCNB1, CCAR1, AP1S2, BOLA3, IREB2, ALG6, PRAMEF22, NFYB, SLC7A5, SLC25A28, DDX11
